NADP+ binding
Aspergillus nidulans FGSC A4, Gene Ontology annotations

Binding to the oxidized form, NADP+, of nicotinamide-adenine dinucleotide phosphate, a coenzyme involved in many redox and biosynthetic reactions.

Identifier: GO:0070401
Synonyms: NADP (oxidized) binding; oxidized NADP binding; oxidized nicotinamide adenine dinucleotide phosphate binding
Parent terms: is a anion binding; is a NADP binding
Aspect: molecular function
Evidence codes: IDA direct assay; IEA electronic annotation

Genes annotated directly (2):
- argEF (bifunctional acetylglutamate kinase/N-acetyl-gamma-glutamyl-phosphate reductase): enables, IEA
- nmrA: enables, IDA PMID:12764138
